GO term: phosphatidic acid biosynthetic process
Species: Nakaseomyces glabratus CBS 138
Database: Gene Ontology annotations
Description: The chemical reactions and pathways resulting in the formation of phosphatidic acid, any derivative of glycerol phosphate in which both the remaining hydroxyl groups of the glycerol moiety are esterified with fatty acids.
Identifier: GO:0006654
Synonyms: phosphatidate biosynthesis; phosphatidic acid anabolism; phosphatidic acid biosynthesis; phosphatidic acid formation; phosphatidic acid synthesis
Parent terms: is a phosphatidic acid metabolic process; is a glycerophospholipid biosynthetic process
Aspect: biological process
Evidence codes: IEA electronic annotation

Genes annotated directly (2):
- CAGL0L03135g: acts upstream of or within, IEA
- CAGL0K09570g: acts upstream of or within, IEA
